# C1orf198

Organism: Homo sapiens
Source: miEAA, miRTarBase mature

microRNAs (5):
- hsa-miR-215-5p
- hsa-miR-340-5p
- hsa-miR-124-3p
- hsa-miR-192-5p
- hsa-miR-31-3p
